Compound: WT161
Species: Homo sapiens
Database: Probes & Drugs

Targets (5):
- HDAC1 (histone deacetylase 1): biochemical pActivity 8.08
- HDAC8 (histone deacetylase 8): biochemical pActivity 5.84
- HDAC3 (histone deacetylase 3): biochemical pActivity 7.29
- HDAC2 (histone deacetylase 2): biochemical pActivity 7.81
- HDAC6 (histone deacetylase 6): biochemical pActivity 6.4
